CCDC97 (Homo sapiens): relations recorded in curated interaction databases

CCDC97 interacts with ACTC1 (BioGRID) [PMID 30890647]; AKR7L (BioGRID) [PMID 33961781]; APBB1 (BioGRID) [PMID 16055720]; ATF1 (IntAct/BioGRID) [PMID 28514442, 33961781]; CDC5L (BioGRID) [PMID 29395067]; CHERP (BioGRID) [PMID 33961781]; CIZ1 (IntAct/BioGRID) [PMID 28514442, 33961781]; COMMD2 (BioGRID) [PMID 35271311]; COMMD4 (BioGRID) [PMID 35271311]; COMMD6 (BioGRID) [PMID 35271311]; COPA (BioGRID) [PMID 26344197]; DNAJC8 (BioGRID) [PMID 33957083, 33961781]; DYRK1A (BioGRID) [PMID 31024071]; FAS (BioGRID) [PMID 34917906]; H2AC4 (BioGRID) [PMID 27248496]; H2AC8 (BioGRID) [PMID 27248496]; JUN (IntAct/BioGRID) [PMID 28514442, 33961781]; LBH (BioGRID) [PMID 33961781]; MAPK14 (IntAct/BioGRID) [PMID 20936779]; MOV10 (BioGRID) [PMID 22658674]; NXF1 (BioGRID) [PMID 22658674]; PAXIP1 (IntAct/BioGRID) [PMID 28514442, 33961781]; PCNA (IntAct) [PMID 26030842]; PHF5A (IntAct/BioGRID) [PMID 24981860, 33961781]; PIP5K1A (IntAct/BioGRID) [PMID 28514442, 33961781].
CCDC97 interacts with PRKN (BioGRID) [PMID 35256949]; RAD18 (BioGRID) [PMID 31076518]; RPS4Y2 (BioGRID) [PMID 33961781]; RSL1D1 (BioGRID) [PMID 35271311]; SERF2 (BioGRID) [PMID 33961781]; SF3A1 (IntAct/BioGRID) [PMID 28514442, 33961781, 35271311]; SF3A2 (IntAct/BioGRID) [PMID 28514442, 33961781]; SF3A3 (IntAct/BioGRID) [PMID 28514442, 33961781]; SF3B1 (IntAct/BioGRID) [PMID 26344197, 28514442, 33961781, 35271311]; SF3B2 (IntAct/BioGRID) [PMID 28514442, 33961781]; SF3B3 (IntAct/BioGRID) [PMID 26344197, 28514442, 33961781, 35271311]; SF3B4 (IntAct/BioGRID) [PMID 28514442, 33961781]; SF3B5 (IntAct/BioGRID) [PMID 26344197, 28514442, 33961781, 35271311]; SF3B6 (IntAct/BioGRID) [PMID 26344197, 28514442, 33961781, 35271311]; SKIC8 (BioGRID) [PMID 33961781]; SNRPA1 (BioGRID) [PMID 33961781]; SNRPB (BioGRID) [PMID 33961781]; SNRPB2 (BioGRID) [PMID 33961781]; SNRPD1 (BioGRID) [PMID 33961781]; SNRPD2 (BioGRID) [PMID 33961781]; SNRPE (BioGRID) [PMID 33961781]; SRPK2 (IntAct/BioGRID) [PMID 23602568]; TIGD6 (IntAct/BioGRID) [PMID 26496610]; TMC4 (BioGRID) [PMID 33961781]; TNIP2 (BioGRID) [PMID 27609421].
CCDC97 interacts with TTC33 (IntAct/BioGRID) [PMID 28514442, 33961781]; U2SURP (BioGRID) [PMID 33961781]; ZRANB1 (BioGRID) [PMID 35944360]; ZRSR2 (IntAct/BioGRID) [PMID 26186194, 28514442, 33961781].